Phenotype: pronucleus
Species: Drosophila melanogaster
Database: FlyBase phenotype annotations (phenotypic class, or the anatomical structure affected)
Description: The haploid nucleus of the oocyte or sperm cell following fertilization.
Identifier: FBbt:00000048
Parent terms: is a cell component; part of egg
Child terms with annotated genes: male pronucleus (19); female pronucleus (19); polar body nucleus (15)

Genes whose perturbation gives this phenotype (6):
- tacc (transforming acidic coiled-coil protein): tacc<1> PMID:10637228
- dhd (deadhead): dhd<P8> (maternal effect) PMID:7516301; dhd<J5> (maternal effect) PMID:7516301
- msps (mini spindles): msps<MJ15> PMID:11433296
- plu (plutonium): plu<3> PMID:11735001
- png (pan gu): png<1058> PMID:9247640
- Fs(3)Zer (Female sterile (3) Zerind): Fs(3)Zer<2> (maternal effect) PMID:2499514

Further genes annotated to more specific terms (31):
- gammaTub37C (gamma-Tubulin at 37C)
- rod (rough deal)
- sra (sarah)
- Iswi (Imitation SWI)
- polo (polo)
- pal (paternal loss inducer)
- Fs(2)Ket (Female sterile (2) Ketel)
- snky (sneaky)
- Fs(3)Hod (Female sterile (3) Hodos)
- mr (morula)
- Dhc64C (Dynein heavy chain 64C)
- Fs(3)Var (Female sterile (3) Varas)
- Fs(3)Ton (Female sterile (3) Tonuz)
- HP6 (Heterochromatin protein 6)
- trr (trithorax-related)
- alphaTub67C (alpha-Tubulin at 67C)
- Mps1 (Monopolar spindle 1)
- wst (wasted)
- lds (lodestar)
- Cdk1 (Cyclin-dependent kinase 1)
- Fs(3)Ger (Female sterile (3) Gerec)
- Fs(3)Far (Farkas)
- gnu (giant nuclei)
- ball (ballchen)
- Hira (hira)
- Fs(3)Zom (Female sterile (3) Zombor)
- mfr (misfire)
- Fs(3)Kun (Female sterile (3) Kun)
- Fs(3)Boj (Female sterile (3) Bojla)
- wisp (wispy)
- Fs(3)Hub (Female sterile (3) Huba)
